Gene list: sexual dysfunction
Species: Homo sapiens
Database: Harmonizome dataset DISEASES Text-mining Gene-Disease Association Evidence Scores
Set type: disease
Association: gene-disease associations from automated text-mining of biomedical literature
Measurement: association by text-mining

Genes (184):
PDE5A, KLK3, SHBG, PRL, GNRH1, HTR1A, BCR, ADRA1D, SLC6A4, AR, CYP2D7, CYP2D6, ACE, HTR3A, INS, AP1G1, ATG4C, PAPLN, SULT2A1, MC4R, GRIN3A, HFE, BMP2K, GRIA3, APOLD1,
NOS3, POMC, NAALADL1, MAOA, CES1P1, LHB, BATF2, TRH, SRD5A2, TTR, MDGA2, KCNMA1, MED29, EGF, AAAS, KLHL27, MIB2, CAPS2, ELP1, GET4, VIP, HTR1E, PPAN, LY96, SHC4,
ZNF135, MC3R, IGF1, TF, PDLIM2, CYP1A2, PDE1B, NPS, ESR1, PTH, CLCF1, PNP, ACP4, MPIG6B, CFD, GRIA1, TBX3, SNRPD1, GRHL1, UROS, AASS, NPY, DRD2, IFNLR1, PDE1A,
MC5R, PTDSS1, NOVA2, CLMP, HDAC10, CTNNA2, HRH1, CASK, AKTIP, CYP3A4, FTH1, FTL, PARP14, PPIG, NOCT, NPR1, NLE1, DECR1, GUCY2C, SIRPA, STPG1, KLF11, CRH, MPST, ALB,
ARR3, STAR, CD4, SEM1, MVD, KRT75, USH1G, BDNF, CYP2C19, GRP, NOS1, SULT1A4, HJV, LACTB, CYP2B6, PDE11A, DYRK1A, GHRH, SEPTIN3, HSD17B3, LIF, CD1A, TFR2, FLNA, PCLAF,
SRD5A1, GRIK4, MRPL58, REN, HSD17B1P1, UGT1A4, EDN1, GHRL, OPN3, DKKL1, ADRA1A, HAS1, SMTNL1, SHF, B3GAT2, NAA50, ADCYAP1, HEXB, SOX3, SMTN, SST, APEX1, ACAP3, KCNK2, EGR3,
EZR, DCXR, TGFB1, INA, RORA, POLK, ZDHHC23, TGFB3, ACP3, PDE4A, CAV1, RNASE3, ADA, HAMP, FMR1, CLNK, SHH, UGT2B7, NDUFB9, RBMS1, ECI1, IGLL5, FBLIM1, CSN3, RPIA,
TFG, SARS1, LATS2, SRR, SACS, GP2, TRPC6, SLC40A1, TGFB2
